# microtubule cytoskeleton organization

Organism: Mus musculus
Source: Gene Ontology annotations
Aspect: biological process
Further genes annotated only to more specific terms: 463
Evidence codes: IBA biological aspect of ancestor; IDA direct assay; IEA electronic annotation; IGI genetic interaction; IMP mutant phenotype; ISO sequence orthology; ISS sequence or structural similarity; TAS traceable author statement

A process that is carried out at the cellular level which results in the assembly, arrangement of constituent parts, or disassembly of cytoskeletal structures comprising microtubules and their associated proteins.

Genes annotated directly (71):
- Map7d3 (MAP7 domain containing 3): involved in, ISS; IBA; ISO
- Pard3 (par-3 family cell polarity regulator): acts upstream of or within, IMP PMID:19540120 | involved in, IBA
- Ttl (tubulin tyrosine ligase): acts upstream of or within, IMP (occurs in CNS neuron (sensu Vertebrata); occurs in brain) PMID:15899979; IMP (occurs in oligodendrocyte; occurs in brain) PMID:15899979 | involved in, IBA
- Dync1li2 (dynein, cytoplasmic 1 light intermediate chain 2): acts upstream of or within, IMP PMID:19540120 | involved in, IBA
- Map1b (microtubule-associated protein 1B): involved in, IEA; IBA
- Tacc2 (transforming, acidic coiled-coil containing protein 2): acts upstream of or within, IMP PMID:17920017 | involved in, IEA
- Ulk4 (unc-51-like kinase 4): acts upstream of or within, ISO | involved in, IEA
- Tpgs1 (tubulin polyglutamylase complex subunit 1): acts upstream of or within, ISO | involved in, ISO
- Ptk2 (PTK2 protein tyrosine kinase 2): acts upstream of or within, IDA PMID:12941275
- Tpgs2 (tubulin polyglutamylase complex subunit 2): acts upstream of or within, ISO | involved in, ISO
- Obsl1 (obscurin-like 1): involved in, ISS; IBA; ISO
- Rho (rhodopsin): acts upstream of or within, IMP PMID:15976449
- Tuba1a (tubulin, alpha 1A): involved in, IMP PMID:21875651; IMP PMID:22101068; IMP PMID:28687665; IBA
- Map7d1 (MAP7 domain containing 1): involved in, IMP PMID:35470240; IEA; IBA
- Map2 (microtubule-associated protein 2): involved in, IDA PMID:10542369; IBA
- Tuba8 (tubulin, alpha 8): acts upstream of or within, TAS PMID:10772959 | involved in, IBA
- Cep290 (centrosomal protein 290): involved in, IGI with Spata7 PMID:29899041
- Ccdc183 (coiled-coil domain containing 183): acts upstream of or within, IMP (part of spermatid development; occurs in axoneme) PMID:37882665
- Birc5 (baculoviral IAP repeat-containing 5): acts upstream of or within, IMP PMID:11084331
- Ss18 (SS18, subunit of BAF chromatin remodeling complex): acts upstream of or within, IDA PMID:17686994
- Map1a (microtubule-associated protein 1 A): involved in, IMP (occurs in Purkinje cell; occurs in cerebellar cortex; occurs in dendritic microtubule; occurs in Purkinje cell; occurs in cerebellar cortex) PMID:25788676; IEA; IBA
- Tacc3 (transforming, acidic coiled-coil containing protein 3): acts upstream of or within, IMP PMID:17920017 | involved in, IEA
- Pafah1b1 (platelet-activating factor acetylhydrolase, isoform 1b, subunit 1): acts upstream of or within, IGI with Ndel1 (occurs in fibroblast) PMID:16107726; IGI with Ndel1 (occurs in CNS neuron (sensu Vertebrata); occurs in hippocampus) PMID:16107726; IMP (occurs in Kupffer cell) PMID:22073305
- Cdc42bpa (CDC42 binding protein kinase alpha): acts upstream of or within, IMP PMID:15882626
- Son (Son DNA binding protein): acts upstream of, ISS; ISO
- Cfap44 (cilia and flagella associated protein 44): acts upstream of or within, ISO
- Camsap3 (calmodulin regulated spectrin-associated protein family, member 3): involved in, IDA PMID:24706919; IDA PMID:28860385; ISS; IEA; 1 more
- Lrrc49 (leucine rich repeat containing 49): acts upstream of or within, ISO | involved in, ISO
- Cgn (cingulin): acts upstream of or within, IMP PMID:24385485 | involved in, IBA
- Atxn3 (ataxin 3): acts upstream of or within, ISO | involved in, ISS
- Tubb3 (tubulin, beta 3 class III): involved in, ISS; IBA; IEA; ISO
- Gabarap (gamma-aminobutyric acid receptor associated protein): acts upstream of or within, IDA PMID:10899939
- Ndel1 (nudE neurodevelopment protein 1 like 1): acts upstream of or within, IGI with Pafah1b1 (occurs in fibroblast) PMID:16107726; IGI with Pafah1b1 (occurs in CNS neuron (sensu Vertebrata); occurs in hippocampus) PMID:16107726; IGI with Aurka (occurs in neuron; occurs in dorsal root ganglion) PMID:19668197; IGI with Prkcz (occurs in neuron; occurs in dorsal root ganglion) PMID:19668197
- Nefh (neurofilament, heavy polypeptide): acts upstream of or within, IGI with Nefm (occurs in neuron; occurs in spinal cord) PMID:10461886
- Cstpp1 (centriolar satellite-associated tubulin polyglutamylase complex regulator 1): acts upstream of or within, ISO | involved in, IEA; ISO
- Wdr47 (WD repeat domain 47): acts upstream of or within, IMP (occurs in neuron) PMID:29078390
- Diaph3 (diaphanous related formin 3): acts upstream of or within, IDA PMID:24069443
- Gapdh (glyceraldehyde-3-phosphate dehydrogenase): involved in, ISS
- Nefm (neurofilament, medium polypeptide): acts upstream of or within, IGI with Nefh (occurs in neuron; occurs in spinal cord) PMID:10461886
- Tacc1 (transforming, acidic coiled-coil containing protein 1): acts upstream of or within, IMP PMID:17920017 | involved in, IEA
- Uxt (ubiquitously expressed prefoldin like chaperone): involved in, IEA; ISO; ISS PMID:10087202
- Prc1 (protein regulator of cytokinesis 1): involved in, IEA; IBA
- Bccip (BRCA2 and CDKN1A interacting protein): involved in, IMP PMID:28394342; IEA; ISO
- Cep70 (centrosomal protein 70): acts upstream of or within, IMP PMID:33980814
- Bbs1 (Bardet-Biedl syndrome 1): acts upstream of or within, IMP (occurs in olfactory epithelium) PMID:15322545
- Axdnd1 (axonemal dynein light chain domain containing 1): acts upstream of or within, IMP (occurs in axoneme) PMID:38997255
- Spata7 (spermatogenesis associated 7): involved in, IGI with Cep290 PMID:29899041; IMP PMID:29899041; IBA
- Map4 (microtubule-associated protein 4): involved in, IDA PMID:10542369; IBA; ISO
- Tbce (tubulin-specific chaperone E): acts upstream of or within, IMP PMID:12389029 | involved in, ISS; IBA; IEA; ISO
- Atat1 (alpha tubulin acetyltransferase 1): involved in, IMP PMID:27976998; IBA
- Nefl (neurofilament, light polypeptide): acts upstream of or within, IMP (occurs in neuron; occurs in spinal cord) PMID:11487626
- Prkcz (protein kinase C, zeta): acts upstream of or within, IMP PMID:15882626; IGI with Ndel1 (occurs in neuron; occurs in dorsal root ganglion) PMID:19668197; IGI with Aurka (occurs in neuron; occurs in dorsal root ganglion) PMID:19668197
- Ranbp10 (RAN binding protein 10): acts upstream of or within, IMP PMID:18347012
- Cep120 (centrosomal protein 120): acts upstream of or within, IMP PMID:17920017
- Zpr1 (ZPR1 zinc finger): involved in, IMP PMID:16648254
- Cntn2 (contactin 2): acts upstream of or within, IMP (occurs in neuron; occurs in optic nerve) PMID:18650339
- Map7d2 (MAP7 domain containing 2): involved in, IDA PMID:35470240; IEA; IBA; ISO
- Ttll1 (tubulin tyrosine ligase-like 1): acts upstream of or within, ISO | involved in, IEA; ISO
- Mapt (microtubule-associated protein tau): acts upstream of or within, IMP (occurs in CNS neuron (sensu Vertebrata); occurs in cerebellum) PMID:8202139 | involved in, ISS; IBA; ISO
- Aurka (aurora kinase A): acts upstream of or within, IGI with Ndel1 (occurs in neuron; occurs in dorsal root ganglion) PMID:19668197; IGI with Prkcz (occurs in neuron; occurs in dorsal root ganglion) PMID:19668197
- Mark4 (MAP/microtubule affinity regulating kinase 4): acts upstream of or within, ISO | involved in, ISS; IBA; IEA; ISO
- Dclk2 (doublecortin-like kinase 2): acts upstream of or within, IDA PMID:16684769 | involved in, IBA
- Drc4 (dynein regulatory complex subunit 4): involved in, IDA PMID:17366626
- Map7 (microtubule-associated protein 7): involved in, IEA; IBA
- Wee1 (WEE 1 homolog 1 (S. pombe)): acts upstream of or within, IMP (occurs in CNS neuron (sensu Vertebrata); occurs in hippocampus) PMID:20026642
- Cdk1 (cyclin dependent kinase 1): acts upstream of or within, ISO
- Ccdc8 (coiled-coil domain containing 8): involved in, ISS; IBA; ISO
- Eml1 (echinoderm microtubule associated protein like 1): involved in, IMP PMID:24859200; IBA
- Map1s (microtubule-associated protein 1S): acts upstream of or within, IDA PMID:15528209 | involved in, IEA; IBA
- Trim46 (tripartite motif-containing 46): acts upstream of or within, IMP (occurs in proximal neuron projection) PMID:26671463
- Bbs4 (Bardet-Biedl syndrome 4): acts upstream of or within, IMP (occurs in olfactory epithelium) PMID:15322545 | involved in, IEA

Genes annotated directly: involved in, ISS; ISO (6):
- Camsap1 (calmodulin regulated spectrin-associated protein 1)
- Cfap100 (cilia and flagella associated protein 100)
- Gas2l3 (growth arrest-specific 2 like 3)
- Apc2 (APC regulator of WNT signaling pathway 2)
- Pcnt (pericentrin (kendrin))
- Clasp2 (CLIP associating protein 2)

Genes annotated directly: involved in, IEA; ISO (10):
- Cdk5rap2 (CDK5 regulatory subunit associated protein 2)
- Disc1 (disrupted in schizophrenia 1)
- Dst (dystonin)
- Kif2a (kinesin family member 2A)
- Knstrn (kinetochore-localized astrin/SPAG5 binding)
- Phldb2 (pleckstrin homology like domain, family B, member 2)
- Taok1 (TAO kinase 1)
- Tedc1 (tubulin epsilon and delta complex 1)
- Tedc2 (tubulin epsilon and delta complex 2)
- Ttbk2 (tau tubulin kinase 2)

Genes annotated directly: involved in, ISS; IEA; ISO (5):
- Fer (FER tyrosine kinase)
- Cul9 (cullin 9)
- Ssna1 (SS nuclear autoantigen 1)
- Cul7 (cullin 7)
- Camsap2 (calmodulin regulated spectrin-associated protein family, member 2)

Genes annotated directly: involved in, IBA; IEA; ISO (5):
Atxn7, Ccdc170, Tuba1b, Tubd1, Tube1

Genes annotated directly: involved in, IBA (44):
Calm4, Calml4, Cdc14a, Cdc14b, Cetn1, Cetn2, Cetn3, Cetn4, Dync1li1, Efcab11, Eml2, Eml3, Eml4, Gm5157, Gm5890, Gm6176, Gm6882, Kifbp, Mark2, Mark3, Pard3b, Ppp2r3c, Sik3, Tbcc, Tbcd,
Tbcel, Togaram1, Togaram2, Ttll11, Ttll2, Ttll4, Ttll7, Ttll9, Tuba1c, Tuba4a, Tubal3, Tubb1, Tubb2a, Tubb2b, Tubb4a, Tubb4b, Tubb5, Tubb6, Txndc9

Genes annotated directly: involved in, IEA (9):
Map10 Map6 Map6d1 Nusap1 Tubgcp2 Tubgcp3 Tubgcp4 Tubgcp5 Tubgcp6

Genes annotated directly: involved in, ISO (4):
Clasp1, Dock7, Mark1, Nav3

Identifier: GO:0000226
Synonyms: microtubule cytoskeleton organisation
Parent terms: is a cytoskeleton organization; is a microtubule-based process
Child terms with annotated genes: microtubule bundle formation (156); microtubule nucleation (28); spindle organization (183); modulation of microtubule cytoskeleton involved in cerebral cortex radial glia guided migration (4); establishment or maintenance of microtubule cytoskeleton polarity (5); microtubule organizing center organization (108); microtubule polymerization or depolymerization (81); cytoplasmic microtubule organization (72); microtubule anchoring (24); microtubule severing (11); establishment of spindle localization (59); microtubule cytoskeleton organization involved in establishment of planar polarity (3); microtubule cytoskeleton organization involved in mitosis (140)
